microRNA set: AP3M1
Species: Homo sapiens
Database: miEAA, miRTarBase mature

microRNAs (33):
- hsa-miR-100-5p
- hsa-miR-15b-5p
- hsa-miR-214-3p
- hsa-miR-3619-5p
- hsa-miR-455-3p
- hsa-miR-4291
- hsa-miR-195-5p
- hsa-miR-922
- hsa-miR-21-5p
- hsa-miR-615-3p
- hsa-miR-4425
- hsa-miR-6747-3p
- hsa-miR-6757-5p
- hsa-miR-3162-5p
- hsa-miR-16-5p
- hsa-miR-1976
- hsa-miR-10b-5p
- hsa-miR-25-3p
- hsa-miR-5571-5p
- hsa-miR-4445-5p
- hsa-miR-5186
- hsa-miR-423-5p
- hsa-miR-101-3p
- hsa-miR-761
- hsa-miR-6778-3p
- hsa-miR-6727-3p
- hsa-miR-185-5p
- hsa-miR-15a-5p
- hsa-miR-4279
- hsa-miR-2116-3p
- hsa-miR-4722-3p
- hsa-miR-7-5p
- hsa-let-7b-5p
